Disease: osteosclerotic metaphyseal dysplasia
Species: Rattus norvegicus
Database: Alliance of Genome Resources disease annotations
Description: A metaphyseal dysplasia that is characterized by distinctive radiographic changes, including osteosclerosis localized predominantly to the metaphyses of the long bones and that has material basis in homozygous mutation in the LRRK1 gene on chromosome 15q26.
Identifier: DOID:0081111
Synonyms: LRRK1-RELATED CONDITION; OSMD
Parent terms: is a autosomal recessive disease; is a metaphyseal dysplasia; is a osteosclerosis; is a Muscle Hypotonia; is a Developmental Disabilities
Evidence codes: IEA electronic annotation

Associated genes (1):
- Lrrk1 (leucine-rich repeat kinase 1): implicated via orthology, IEA based on LRRK1 (Hsa)
